SLC38A3
Homo sapiens, Harmonizome dataset Pathway Commons Protein-Protein Interactions

solute carrier family 38, member 3.  (NCBI Entrez Gene Database, 10991)

Link: http://www.ncbi.nlm.nih.gov/gene/10991
Set type: interacting protein
Association: protein-protein associations from low-throughput or high-throughput protein-protein interaction data
Measurement: association by data aggregation

Genes (17):
ACTN2, AKAP9, CAMK2A, CAMK2B, CAMK2D, CAMK2G, COL6A2, DLG4, GRIN1, GRIN2A, GRIN2B, GRIN2C, GRIN2D, HMGN1, NEDD4, NEFL, SETDB1
